Transcription factor: Zfp341 (zinc finger protein 341)
Species: Mus musculus
Database: DoRothEA, low-confidence levels D and E
Confidence scale: A (highest, curated) to E (lowest, predicted from motifs or co-expression)

Confidence E, positive mode of regulation (847):
St3gal1, Tcl1b2, Chmp7, Foxl2, Abcb9, Mtrf1, Galns, Tada3, Rita1, L3mbtl2, Maml3, Ube2o, Pak4, Pdrg1, Sox14, Fbf1, Hnf4a, Gsdmd, H3f3a, Bglap, Acap3, Cpap, Nfe2l1, Cnot4, Fkbp2,
Gas6, Zdhhc8, Cpt1c, Dusp1, Dnajc17, Kcnv1, Kcnk1, Lrrc19, Cnot7, Fntb, Mrpl52, Capn15, Trmt1, Paqr6, Zcchc12, Lmnb2, Gtpbp6, Arl6ip4, Men1, Gmfg, Trpc3, Ncdn, Dynll2, Slc25a39, Camk2n1,
Tbx6, Cd99l2, Trim30c, Ptpa, Sufu, Chst3, Elmod3, Kctd17, Hinfp, Mthfsd, Ctbp1, Ercc2, Gdf11, Pold2, Gne, C2cd2l, Igf2, Traip, Crlf2, Wrnip1, Dnajb2, Brinp1, Stat6, Ggcx, Nvl,
Armc6, Marchf11, Rufy1, Thra, Agpat1, Sall3, Rflna, Nup62, Tcl1b1, Pbx2, Slitrk2, Cdk5, Atp13a2, Sugp1, Trim30a, Spr, Ddx56, Ly6g5c, Ppcdc, Pard3b, Tmem161a, Man1a2, Ccdc137, Kptn, Ust,
Rsbn1l, Med13l, Stpg1, Apba3, Arap1, Chrd, Anapc4, Zdhhc18, Cul3, Nol12, Lage3, Ppp1r16a, Nol4l, Tcl1b5, Atpaf2, Gmppa, Max, Clmp, Tbc1d10b, Cdk20, Fkbp4, 1700102P08Rik, Usp25, Atxn7l2, Snph,
Lars2, Smug1, Dnase1l1, Taf5, Rad52, Lamtor2, Dpp8, Leng1, Ahsa1, Dcaf5, Plekhn1, Ankrd13d, Ints9, Rgs17, Mex3b, Maoa, Rpusd3, Tmem79, Ubap1, Wnt7a, Vps37a, Sgcb, Ints8, Pomc, Armc7,
Armc5, Lime1, Sh2d3c, Cep89, Sirt7, Sh2b1, Zfp64, Rgs14, Syt3, Zfp664, Gpc4, Zfp386, Parp10, Usp21, Zfyve19, Ano8, Wrap73, Gnb1l, Taf4, C1rl, Mzf1, Ap3d1, Gprin2, Gtf3c1, Zglp1,
Ube2d3, Baz2a, Rsph6a, Tradd, Zfp524, Tcof1, Cyb561a3, Mtg2, Jph4, Sez6, Jarid2, Lrrc14, Pheta1, Tsen54, Gpr137, Nprl3, Kazn, Mrpl48, Mrm1, Cdk2ap2, Msi1, Stx1a, Camk1d, Camkk2, Rbm14,
Lef1, Elp6, Sema4f, Eif3j1, Ctns, Plcb3, Tmem129, Atp8b2, Pcgf1, Tmem39b, Dhcr7, Dolpp1, Pnpla6, Slc5a6, Fastkd1, Rccd1, Rbm10, Fzd4, Thop1, Cct6b, Fam151b, Vav1, Tspoap1, Scap, C2,
Cxxc1, Thada, Slc75a1, Scamp4, Zfp719, Rfxank, Snrnp35, Zfp280c, Phactr3, Lrwd1, Tecpr1, Clock, Zfp653, Snrnp25, Ints7, Zdhhc16, Tns1, Creld2, Sox5, Shkbp1, Clec16a, Sidt2, Vma12, Myo18a, Cep250,
Mon1a, Mdga1, Atxn7l3, Ccdc22, Lrrc45, Plxna1, Trhde, Gfra2, Atp13a1, Surf2, Ogg1, Alox12b, Dpagt1, Gas2l1, Eml2, Dus2, Eps8l2, Tbc1d13, Banf1, Mad1l1, Ptpn4, Ppid, Eed, Abcb6, Bricd5,
Haus5, Naif1, Bacc1, Rpap1, Obsl1, Calcb, Cops7a, Uckl1, Rcor2, Entrep3, Xkr8, Ptov1, Golga3, Zfp91, Slc35b2, Disc1, Rarg, Cyhr1, Socs2, St3gal6, Ccdc92, Cacnb2, Kcnb1, Banp, Map3k15,
Hyal1, Cpeb3, Eif3j2, Trim5, Nid1, Unc119, Heatr6, Sirt4, Ints15, Trim27, Sars2, Lyl1, Sac3d1, Ascc1, Vps45, Cul4b, Rnaseh2a, Nkx2-1, Aaas, Psmd9, Dnase1l2, Usf2, Adap1, Metap1, Tcl1b4,
Stk32a, Zfp13, Pigv, Josd2, Stip1, Maz, Nxt2, Hddc2, Ptpn23, Mbd3, Vipas39, Cad, Kdm3a, Gper1, Zfp786, Slc15a2, Clasrp, Rps6ka2, Mfsd12, Tomm20, Armh3, Mmachc, Ptma, Mettl4, Zscan22,
Ehmt2, Hdac10, Ccdc61, Acad10, Entpd6, Ndufaf8, Ppp1r37, Dcps, Fam222b, Mus81, Flrt1, Prorp, Prss50, Fbxw9, Chtf8, F2r, Pde2a, Prm3, Tjp3, Ssna1, Snx11, Poglut2, Mrc2, Tspan17, Scamp2,
Zfhx2, Adck5, Scaf11, Mpp3, Hivep1, Zbtb12, Ece2, Xxylt1, Tmco6, Phf14, Recql5, Def8, Lims2, Nfix, Itfg2, Gpr162, St8sia4, Fastk, Trim12c, Adck1, Necab2, Aldh16a1, Hyal3, Rbpms, Nsmf,
Abcc10, Lsm7, Tlr5, Snx16, Gga1, Anks3, Ptpn18, Prelp, Cacnb3, Plod3, Zfp691, Slc26a6, Slc17a7, Plxnb2, Dynll1, Rps6ka5, Col6a1, Pard3, 2310011J03Rik, Bglap2, Farp1, Styxl1, Vps37c, Clcnka, Isoc2b,
Hdhd5, Pias4, Alg12, Ap5s1, Slc13a4, Cfap206, Ppfia3, Ldlrap1, Sdf2, Ccdc142, Taok2, Tonsl, Nhsl2, Serp1, Prrg3, Bmerb1, Aars2, Capn10, Slc38a10, Anapc7, Stk25, Tns2, Trim68, Zmiz1, Begain,
Dctn1, Dhodh, Avl9, Pan3, Smg9, Polr2h, Ccdc167, Ipo13, Slc27a5, Dtymk, Slx4, Gatd1, Rbck1, Hsd17b1, Trim41, Cul7, Uba1, Stk3, Map2k2, Ttc5, Flad1, Wrap53, Arfrp1, Gemin7, Pex6,
Cd55, Lpxn, Dpp9, Dscaml1, Gadd45b, Cpsf7, Zfp768, Msrb2, Tmem218, Ubqln4, Vars2, Cacybp, Vps53, Rbm4b, Fdx2, Ncln, Farsb, Acin1, Scrib, Zfp41, Cog4, Ube2j2, Tmem101, Cdc40, Kdm3b,
Plpp2, Cntnap2, Cyb561d1, Plekhg3, Slc8a2, Hcn3, Ube2r2, Tshz3, Magi3, Maea, Ndor1, Ppp2r3d, Cars2, Prim2, Jakmip2, Use1, Preb, Fbxl6, Slc29a4, Tysnd1, Pycr2, Psmg3, Entr1, E2f4, Med16,
Lman2l, Fos, BC048507, Slc9a2, Mamdc4, Fxr1, Dennd3, Zc3h4, Yif1b, Dgkz, Rnf182, Tmem250, Mrps5, Poldip3, 1810009A15Rik, Spryd3, Aup1, Slc23a3, Pfas, Rnf167, Psd4, Gdpd3, Tbc1d9b, Tubb5, Fkbp3,
Itpr2, Sbds, Nipa1, Ptprt, Mrpl53, Acad12, Bglap3, Traf2, Ccdc136, Suclg1, Trappc14, Inha, Pspn, Lzts3, Vwa5b1, Rangap1, Abcc5, Hs3st1, Ash1l, Ythdf3, Stk11ip, Pde9a, Rexo4, Rabep2, Ctu1,
Stau2, Chtop, Amph, Pus1, Klf7, Gnas, Surf1, Zfp148, Zfp141, Hnrnpf, Zfp414, Smg5, Sh3bp5l, Il1rapl1, Pomt2, Prlh, Mlst8, Irf4, Rabepk, Tsnaxip1, Rfx3, Gprasp3, Ciao3, Lman1, Kcnip2,
Limk1, Rfx7, Recql4, Csk, Bop1, Esrrg, Galnt7, Ginm1, Cdv3, C2cd3, Cep57, Gtf3c5, Ifnlr1, Plcb1, Fignl1, Mmd, Ubqlnl, Atp6v0a4, Gabbr1, Pygo2, Ankrd12, Edc3, Card9, Fgd1, Arhgef11,
Dgcr8, Zcchc18, Mrpl27, Zfat, Mark2, Syne1, 2310009B15Rik, Nutf2-ps1, Efs, Exoc3l, Rps6ka3, Fbxl19, Alx4, Trim30d, Mapk12, Phpt1, Olfm1, Unk, Rps6ka4, Dnajc9, Cenpc1, Jrk, Psd2, Neurl1a, Cpz,
Nck2, Hdac1, Tarbp2, Dgkq, Fbxo36, St3gal2, Rnf207, Nsd1, Timeless, Nmt1, P3h4, Nfyc, Kcnk2, Dlk2, Ucma, Hdgf, Trim12a, Wwp2, Rabif, Mettl25b, Reg3b, Nfkb2, Prss45, Ccdc97, Setd4,
Hp1bp3, Maged1, Thap1, Ccm2, Dpm2, Zfp692, Isoc2a, Mettl13, Sprn, Cdhr3, Spout1, Fkbp5, Nagk, Tacc3, Plp1, Mt3, Klf4, Arhgap21, Sharpin, Fancg, Zfp511, Dvl1, Alkal2, Tmem240, Spin1,
Pth1r, Tuba1c, Cd200, Pou2f2, Smg7, Tmem201, Msi2, 1700030K09Rik, Rfng, Ccl20, Lsm5, Tcl1b3, Apcdd1, Add2, Atxn2l, C87436, Kdm8, Reg3d, Ston1, Dnase1, Gpx2, Colgalt1, Brf1, Syndig1, Upf1,
Iqub, Vill, Ripor1, Pim3, Kyat1, Mypop, Capn1, Clcnkb, Pop5, Vps8, Trim21, Ano7, Coro2b, Reg3g, Trim65, Bcs1l, Gale, Rtn1, Fbxl20, Nmnat1, Hk1, B3gat3, Rce1, Chd1, Gabrb3,
Mef2b, Nutf2, Abcb8, Fbxw5, Focad, U2af2, Atpsckmt, Lyg1, Mxi1, Fam76b, Hgh1, Gmeb1, 5031439G07Rik, Trappc12, Ubtf, B020011L13Rik, Sox10, Fam98c, Cdk10, Fiz1, Aspscr1, Upf2, Oma1, Slc12a9, Dffb,
Atxn7l1, Acsf3, Nelfb, Aebp2, Akr1a1, Dact1, Med11, Irf7, Dhx34, Prps2, Uqcc2, Pcnt, Cnpy4, Crb2, Ppp2r2b, Ints1, Ap4b1, Tcf4, Adprs, Aebp1, Slit1, Pacc1, Fcsk, Gabra2, Crybg3,
Rrp1, Cnot3, Hapstr1, Psph, Smarcal1, Wdr90, Mylk, Ndrg3, 9930012K11Rik, Arid1a, Bri3bp, Gnl3l, Dennd4b, Lsm2, Pakap, Slc38a12, Cnot12, Qrich2, Lhx4, Faap100, Llgl1, Klf6, Eps15l1, Arid2, Lztr1,
Reg3a, Fam174c, Meis2, Znrf3, Cabin1, Elf4, Cdh11, Aifm3, Sirt6, Cd34, Zfp462, Gse1, Pax2, Sptbn1, Cd55b, Pbx1, 4930524B15Rik, Hemk1, Vrk3, Col6a3, Cfdp1, Spata33
